Organism: Mus musculus
Source: Mouse Genome Informatics, Mammalian Phenotype annotations of single-gene genotypes

Genes whose perturbation gives this phenotype (2):
- Prkdc (protein kinase, DNA activated, catalytic polypeptide): Prkdc<tm1Get>/Prkdc<tm1Get> PMID:9768755
- Tcra-J: Tcra-J<tm4.1Krg>/Tcra-J<tm4.1Krg> PMID:16936730; Tcra-J<tm5Krg>/Tcra-J<tm5Krg> PMID:16936730; Tcra-J<tm2.3Krg>/Tcra-J<tm2.3Krg> PMID:16936730

Phenotype: abnormal T cell receptor alpha chain V-J recombination
any anomaly in the process by which V and J gene segments of the T cell receptor alpha chain are recombined
Identifier: MP:0008756
Synonyms: abnormal T cell receptor alpha chain V-J joining; abnormal T cell receptor alpha chain V-J rearrangement
Parent terms: is a abnormal T cell receptor V(D)J recombination
